# Alport syndrome

Organism: Xenopus laevis
Source: Alliance of Genome Resources disease annotations
Evidence codes: IEA electronic annotation

A syndrome disease that is characterized by glomerulonephritis, end-stage kidney disease, and hearing loss.

Associated genes (3):
- mmp3.L (matrix metallopeptidase 3 L homeolog): marker via orthology, IEA based on MMP3 (Hsa)
- col4a5.S (collagen, type IV, alpha 5 S homeolog): implicated via orthology, IEA based on COL4A5 (Hsa)
- col4a5.L (collagen, type IV, alpha 5 L homeolog): implicated via orthology, IEA based on COL4A5 (Hsa)

Further genes annotated to more specific terms (2):
myh9.L, myh9.S

Identifier: DOID:10983
Synonyms: Alport's syndrome; congenital hereditary hematuria; DISEASE OF GLOMERULAR BASEMENT MEMBRANE; familial nephritis; hematuria nephropathy deafness syndrome; hematuric hereditary nephritis
Parent terms: is a monogenic disease; is a nephritis; is a syndrome; is a collagen disease; is a Urogenital Abnormalities
Child terms with annotated genes: Alport syndrome 3A (2); X-linked Alport syndrome (2)
